Set: TBX4 33478486 ChIP-Seq IMR90 Human Lung
Species: Homo sapiens
Database: Enrichr library ChEA 2022
Study: PMID:33478486
Set type: target genes near binding peaks of a transcription factor in ChIP experiments
Resource: https://maayanlab.cloud/chea3/

Genes (226):
TET3, PHYHIPL, ELL, GAK, HUWE1, TEKTL1, ARID3A, MYF5, LHX3, MTERF2, PLXNB1, FFAR4, CT47B1, HTR1B, GRK6, PPP1R14C, CT47A3, PRM3, SYBU, MPRIP, SYT1, FBXO39, FEM1A, NTSR1, CACNB3,
SRPRB, BCAN, C2CD4C, SLC15A1, GRK7, SEC14L4, ZPBP2, DLX4, FREM3, LHB, PRR15, RTN4RL1, FAM177A1, KIF19, CRYBA2, M1AP, ZNRF4, OXGR1, TMEM130, RCAN2, LMTK3, IRF4, LEP, ZNF80, SLC1A6,
NOL4, NCOR2, SLC5A5, FRMD4B, CPQ, B3GAT1, TAF9B, HS6ST2, MCF2L2, CCDC185, GPC4, ATG2A, CLUH, CYP26B1, UBE2I, ZSWIM8, MRPL4, TUBG2, MPP2, CETN2, TVP23A, RAPSN, ZC4H2, PAX3, NR0B1,
KBTBD12, EPHA10, NT5C1B-RDH14, SH3TC1, CHST6, ABLIM2, ATP2B2, COL18A1, PTGIS, TMED4, ADD2, TDRD5, CT47A12, SLC38A11, PDE9A, CKAP4, TMEM132D, MAGEE1, COLEC11, HS3ST2, KAZALD1, ZNF410, TOB2, PRRG1, SNED1,
EXOC2, SOX15, POLD1, POM121L12, RNF183, KCNH2, ZNF331, ZNF232, GALNT9, DEF8, OPRK1, NIFK, SAXO1, LSP1, NANOS2, RSRP1, PRKCZ, TRIM59, RIMS1, ADGRG1, HPN, DSC2, EID1, PCDHGA11, RAB5B,
HAP1, CAMK2G, KRT9, RNF223, NELFA, KIAA1671, POP7, TRPM3, WNT2, RASGEF1C, ANO9, FBXO27, GFRA2, MEI1, SLC6A4, PCP4L1, SDK1, DIXDC1, TP73, SHTN1, CACNA1G, HOXC12, EIF2A, KIF3C, PYCARD,
ESRRA, COL21A1, ADCY8, EMB, HMGCLL1, SEPTIN9, GALR1, ZNF804B, CES4A, TBC1D9B, TNK2, RGN, ARHGEF39, SLC22A3, BAHD1, LRFN1, CCDC88B, HCCS, EGFL7, TNNI1, NIPAL4, CLDN14, FAM3A, PDIA5, CC2D1A,
CMTM8, PCLO, TRIM29, ETV4, NWD2, ATP13A1, GPR75, KLK6, NLRC3, RHCG, CACNA1E, NAP1L5, ARHGAP40, NHERF1, RANGAP1, CLIC6, ZNF627, IRX1, FAM133B, TRIP6, PHTF1, FBLL1, TEX19, FTHL17, CIMAP2,
GAGE12G, GAGE12D, ORAI3, GRIK3, COL22A1, LY6K, ECT2L, PIEZO1, CLSTN2, ANKRD46, ACSS1, CHAD, PPP2R2B, BEX2, CLVS2, CDH8, ADARB2, RAB20, SPHK1, SLC6A19, EDARADD, SPESP1, SLC7A14, RNF122, CELSR1,
GAGE1
